# PAM complex, Tim23 associated import motor (GO:0001405)

Organism: Homo sapiens
Source: miEAA, GO Annotations indirect mature

microRNAs (159):
hsa-miR-106b-5p hsa-let-7f-5p hsa-let-7e-5p hsa-miR-4458 hsa-miR-16-5p hsa-miR-548ap-3p hsa-miR-520g-5p hsa-miR-548aq-5p hsa-miR-559 hsa-miR-4278 hsa-miR-3908 hsa-miR-548h-3p hsa-miR-4496 hsa-let-7d-5p hsa-miR-548d-3p hsa-miR-95-5p hsa-miR-200a-5p hsa-miR-4777-5p hsa-miR-4748 hsa-miR-4255 hsa-miR-526a-5p hsa-miR-580-5p hsa-miR-196b-5p hsa-miR-519d-3p hsa-miR-155-5p
hsa-miR-3941 hsa-miR-6768-5p hsa-miR-519c-5p hsa-miR-329-3p hsa-miR-6795-5p hsa-miR-4747-3p hsa-miR-548ap-5p hsa-miR-6882-5p hsa-miR-93-5p hsa-miR-497-3p hsa-miR-548as-5p hsa-miR-6073 hsa-miR-548b-5p hsa-miR-484 hsa-miR-4703-5p hsa-miR-410-3p hsa-miR-4803 hsa-miR-557 hsa-miR-6847-5p hsa-miR-548o-5p hsa-miR-621 hsa-miR-548ab hsa-miR-548ae-5p hsa-miR-548t-3p hsa-miR-548ad-5p
hsa-miR-129-5p hsa-miR-2116-5p hsa-miR-16-2-3p hsa-miR-192-5p hsa-miR-375-3p hsa-miR-548au-5p hsa-miR-548bb-5p hsa-miR-652-3p hsa-miR-4716-3p hsa-miR-655-5p hsa-miR-196a-5p hsa-miR-4517 hsa-miR-5580-3p hsa-miR-603 hsa-miR-4697-3p hsa-miR-1257 hsa-miR-518d-5p hsa-miR-889-3p hsa-miR-548am-5p hsa-miR-582-3p hsa-miR-195-3p hsa-miR-8079 hsa-miR-574-5p hsa-miR-6732-5p hsa-miR-548ay-5p
hsa-miR-5011-5p hsa-miR-1245a hsa-miR-802 hsa-miR-4672 hsa-miR-518e-5p hsa-miR-21-5p hsa-miR-7158-5p hsa-miR-4500 hsa-miR-3916 hsa-miR-215-5p hsa-miR-4766-3p hsa-miR-548ac hsa-miR-224-5p hsa-miR-6859-5p hsa-miR-518f-5p hsa-miR-4257 hsa-miR-3942-5p hsa-miR-520c-5p hsa-miR-4677-5p hsa-miR-548c-5p hsa-miR-548j-5p hsa-miR-5195-5p hsa-miR-625-5p hsa-let-7b-5p hsa-miR-657
hsa-miR-5087 hsa-miR-522-5p hsa-miR-548d-5p hsa-miR-6794-5p hsa-miR-548z hsa-miR-548n hsa-miR-8062 hsa-miR-30a-5p hsa-miR-6867-5p hsa-miR-548bb-3p hsa-miR-548h-5p hsa-miR-22-5p hsa-miR-590-5p hsa-miR-200b-5p hsa-miR-595 hsa-miR-4499 hsa-miR-370-5p hsa-miR-5579-3p hsa-miR-8485 hsa-miR-20a-5p hsa-miR-548w hsa-miR-548a-5p hsa-miR-6805-5p hsa-miR-17-5p hsa-miR-5680
hsa-miR-98-5p hsa-miR-758-3p hsa-let-7a-5p hsa-miR-20b-5p hsa-miR-519b-5p hsa-miR-523-5p hsa-let-7c-5p hsa-miR-6887-5p hsa-miR-548i hsa-miR-624-5p hsa-miR-450b-5p hsa-miR-135b-3p hsa-miR-3125 hsa-miR-4490 hsa-miR-362-3p hsa-miR-519a-5p hsa-miR-548y hsa-let-7i-5p hsa-miR-149-5p hsa-miR-548ak hsa-miR-466 hsa-miR-8068 hsa-miR-507 hsa-miR-5589-3p hsa-miR-1911-5p
hsa-miR-615-3p hsa-miR-1277-5p hsa-miR-4464 hsa-miR-3680-3p hsa-miR-1295b-3p hsa-let-7g-5p hsa-miR-3665 hsa-miR-548ar-5p hsa-miR-548aa
